# ZNF735 (zinc finger protein 735)

Organism: Homo sapiens
Source: ChEA3 tissue library, breast
Content: genes co-expressed with the factor in samples of this tissue

Co-expressed genes (300):
RP11-136H13.2, OR8B6P, HERC3, RP1-168P16.3, RPSAP4, GFI1, PIGHP1, RP11-747H12.5, RP4-635A23.3, RPSAP18, OFD1P15Y, RP11-24C14.1, RPSAP42, MYL6P4, COX4I1P2, ZNF807P, CTC-250P20.2, RPL21P11, RPL17P2, RP11-435F17.3, EIF4EP4, RP1-13D10.3, NCAPH2, F11R, OR8B7P,
RP11-77K12.1, RP11-574F21.3, SFT2D3, TMEM221, THEM7P, HNRNPA1P34, RP3-399J4.4, PHF5AP1, RP11-690I21.3, TPT1P7, RPL17P44, VN1R46P, RP11-290D2.5, RP4-725G10.3, RP11-226L15.1, RP11-481E4.1, RPL23AP71, RPSAP74, RP11-97C18.1, RP11-635N19.2, ELMO2, CHIAP2, RP13-235E23.1, RPSAP21, AC064836.3,
IL6STP1, ANGPT4, CAMK4, SYT11, KLRG1, TAS2R62P, PP2D1, RP1-317E23.6, PZP2P, RP11-184C23.4, RP11-325L12.5, RP11-618P13.1, RP11-397G5.2, RP11-956J14.2, HNRNPA1P21, ZNF479, AC037459.4, RPL3P7, RP11-697H10.1, FRMD4B, SDCBPP3, TPT1P10, NECAP1, TPT1P14, CTD-2160D9.1,
DDX59, HSPA8P11, RPL10AP3, RP11-255H23.2, RSPH4A, ZNF610, PPIAP15, PTDSS1, RP11-400K9.1, HCLS1, USP12PY, RP11-216N21.1, ACP4, RP11-404O13.4, RP11-38C17.1, RPL32P34, ZNF408, RP11-574M7.2, RP11-433P17.1, AC027612.3, TMEM170A, NUP210L, XXYAC-YRM2136_A.2, RP11-108F13.2, AC109815.2,
BCL7B, VENTXP4, RP11-341D18.6, RP5-827C21.1, RPL23AP55, RPL23AP11, RPL3P12, RPS7P12, RP11-646D13.1, CTD-2349P21.1, TPT1P2, TMCC3, RPS24P16, ARMCX4, RP11-137N23.1, ACAP1, SEC31A, NDUFS3, GS1-531I17.3, OR8B1P, AC092798.2, TBX21, ABC7-42391500H16.4, MKRN9P, AGPS,
MTND5P2, RP11-745A24.1, AC144530.1, CARF, DBN1, SETD2, ZNF721, ZC3HAV1L, PTCH1, SPATA21, RPSAP76, MOV10L1, HSPH1, RP13-726E6.2, GRM6, KMT2C, NR1D1, RP1-203P18.1, EEF1DP1, RPL32P9, ZNF137P, GOLGA5P1, NOTCH2P1, RPL23AP74, TPT1P5,
TOE1, RP11-216N21.2, DNAH10, RPSAP47, RP11-111H13.1, AC007969.5, RP4-742C19.12, RP11-391L3.5, DENND6A, SERBP1P1, ZNF679, SMCO1, RPL3P11, RPL17P33, AC015688.3, PPIAP25, TVP23CP1, GZMA, PPIAP21, MED11, RP11-411B10.4, TPRX1, RAD51, RP11-64C12.3, MTCO1P11,
RPL3P3, RAC2, APLF, KRT17P6, PLA2G15, TSEN2, SPDYE21, AC004158.1, PABPC1P9, RP11-383G10.3, RP11-177B4.1, QRICH1, JUNB, SPTBN5, HNRNPLP2, BBIP1, PRPS1, RPS15P5, WDR38, RP11-572F4.1, CHRM5, AC019050.1, RP1-290I10.2, RP5-882O7.4, TPT1P9,
CCR8, HLA-T, MAT2A, RPSAP19, NDOR1, YTHDF2, RP11-106J23.1, RP11-624L12.1, HSPA8P4, ADNP2, TRAV26-2, FAM197Y2, SPDYE18, FAM197Y6, ASTL, FAM53C, ATP8B5P, CCR7, SLX1B, KIF9, TOMM20P4, API5P1, ALG1, TMEM233, PA2G4P3,
ZXDA, RP11-457M11.6, ILKAP, RPSAP61, ADRA2B, BICD2, CTD-2550O8.7, RPL3P10, GABRA2, XAGE5, CYCSP52, RPL23AP19, RP11-360O19.5, RP4-614C10.3, FO538757.1, WNT10A, IL12RB1, SDR16C6P, RP11-25H11.1, HSPA8P9, RNF40, PFN1P1, ARL6IP1P2, AC068491.3, DCAF4L1,
RP1-4G17.5, PPARG, RPL7L1P3, TTC21B, AC007679.1, ADSS1, AC092933.4, SIK3, RP11-781E19.1, SLC7A9, CTD-2370N5.3, TP53RK, TMUB1, BCL6, RPSAP49, PDSS1P1, RPL17P22, ADAD2, AC009963.6, AC079834.1, PUS10, CA11, AC004386.4, KATNIP, RPL23P10,
RP11-613M5.2, CTD-3018O17.6, KCNA7, RP11-264F23.1, RPL3P13, RP11-405L18.4, GPR25, SMIM35, AC006042.8, ARFGAP2, RPS7P10, STAT4, AC005251.3, BP-21201H5.1, CDK5R1, SLC28A2, HPCAL4, CTC-340A15.1, PLAG1, RPSA2, MTCO1P24, RP11-215A21.2, KCNJ9, RP11-1029M24.1, RP11-452N17.1
